# negative regulation of amyloid-beta clearance

Organism: Homo sapiens
Source: Harmonizome dataset GO Biological Process Annotations 2025
Set type: biological process
Association: gene-biological process associations from curated gene annotations
Measurement: association by literature curation

Genes (8):
- CYP51A1 (cytochrome P450 family 51 subfamily A member 1)
- HMGCR (3-hydroxy-3-methylglutaryl-CoA reductase)
- IFNG (interferon gamma)
- IFNGR1 (interferon gamma receptor 1)
- LRPAP1 (LDL receptor related protein associated protein 1)
- MYOCD (myocardin)
- SRF (serum response factor)
- TNF (tumor necrosis factor)

Link: http://amigo.geneontology.org/amigo/term/GO:1900222
